Relations of Homo sapiens NDUFAF1 in curated interaction databases, through Pathway Commons

NDUFAF1 interacts with AARS2 (BioGRID) [PMID 34079125]; ACAD9 (IntAct/BioGRID) [PMID 20816094, 24344204, 28514442, 32877691, 33961781]; ACKR2 (BioGRID) [PMID 33961781]; ADGRE5 (BioGRID) [PMID 33961781]; AKAP9 (BioGRID) [PMID 33961781]; AMACR (BioGRID) [PMID 33961781]; APOO (BioGRID) [PMID 32877691]; ASPH (IntAct/BioGRID) [PMID 28514442, 33961781]; ATAD3B (IntAct/BioGRID) [PMID 24344204]; ATIC (IntAct/BioGRID) [PMID 17353931]; AUH (BioGRID) [PMID 32877691]; B4GAT1 (IntAct/BioGRID) [PMID 28514442, 33961781]; C1QBP (BioGRID) [PMID 32877691]; C3AR1 (IntAct/BioGRID) [PMID 28514442, 33961781]; C5AR1 (BioGRID) [PMID 33961781]; CCDC90B (BioGRID) [PMID 32877691]; CLPP (IntAct/BioGRID) [PMID 26058080, 31056398]; CLUH (BioGRID) [PMID 33961781]; COA1 (BioGRID) [PMID 33961781]; COA3 (IntAct) [PMID 23260140]; CS (BioGRID) [PMID 32877691, 34079125]; CYP26B1 (BioGRID) [PMID 33961781]; DNAJA3 (BioGRID) [PMID 33957083]; DNAJC15 (BioGRID) [PMID 33957083]; DNAJC30 (BioGRID) [PMID 33957083].
NDUFAF1 interacts with ECSIT (IntAct/BioGRID) [PMID 17344420, 20816094, 24344204, 26186194, 28514442, 33961781]; EFNA4 (BioGRID) [PMID 33961781]; EXD2 (BioGRID) [PMID 32877691]; FAF2 (BioGRID) [PMID 26186194]; FAHD1 (BioGRID) [PMID 33961781]; FAS (IntAct/BioGRID) [PMID 26186194, 28514442]; FASTKD5 (BioGRID) [PMID 32877691]; FHIP2B (IntAct) [PMID 34882091]; FURIN (BioGRID) [PMID 33961781]; GATD3 (BioGRID) [PMID 32877691]; GFM1 (BioGRID) [PMID 32877691]; GOLGA4 (BioGRID) [PMID 33961781]; GPBAR1 (BioGRID) [PMID 33961781]; GPR12 (BioGRID) [PMID 33961781]; GPR173 (BioGRID) [PMID 33961781]; GPR21 (IntAct/BioGRID) [PMID 28514442, 33961781]; GRPR (IntAct/BioGRID) [PMID 28514442]; HINT2 (BioGRID) [PMID 32877691]; HSCB (IntAct/BioGRID) [PMID 28380382, 33957083]; HSPD1 (IntAct/BioGRID) [PMID 29568061]; IMMP1L (IntAct/BioGRID) [PMID 31617661]; IMMP2L (IntAct/BioGRID) [PMID 31617661]; IPPK (IntAct/BioGRID) [PMID 28514442, 33961781]; KDSR (BioGRID) [PMID 33961781]; KRTCAP2 (BioGRID) [PMID 33961781].
NDUFAF1 interacts with LPAR1 (IntAct/BioGRID) [PMID 26186194, 28514442, 33961781]; LPAR2 (BioGRID) [PMID 33961781]; LPCAT2 (BioGRID) [PMID 33961781]; LRPPRC (BioGRID) [PMID 32877691]; LRRC25 (BioGRID) [PMID 33961781]; MAGEA11 (IntAct/BioGRID/HPRD) [PMID 16189514]; MARVELD2 (IntAct/BioGRID) [PMID 28514442, 33961781]; MCUR1 (BioGRID) [PMID 32877691]; MDH2 (BioGRID) [PMID 32877691]; METTL15 (BioGRID) [PMID 32877691]; METTL17 (BioGRID) [PMID 32877691]; MGST3 (IntAct) [PMID 29568061]; MMP28 (BioGRID) [PMID 33961781]; MRM1 (BioGRID) [PMID 29568061]; MRM2 (BioGRID) [PMID 33961781]; MRPL1 (IntAct/BioGRID) [PMID 24344204]; MRPL11 (BioGRID) [PMID 32877691]; MRPL58 (BioGRID) [PMID 32877691]; MRPS12 (BioGRID) [PMID 32877691]; MRPS26 (BioGRID) [PMID 32877691]; MRRF (BioGRID) [PMID 32877691]; MT-ND1 (IntAct) [PMID 17557076]; MTERF3 (BioGRID) [PMID 32877691]; MTG2 (BioGRID) [PMID 32877691]; MTIF2 (BioGRID) [PMID 32877691].
NDUFAF1 interacts with MTNAP1 (BioGRID) [PMID 32877691]; MTRES1 (BioGRID) [PMID 32877691]; MTRF1 (BioGRID) [PMID 32877691]; MTRF1L (BioGRID) [PMID 32877691]; NDFIP2 (BioGRID) [PMID 33961781]; NDUFA12 (IntAct/BioGRID) [PMID 24344204]; NDUFA13 (IntAct/BioGRID) [PMID 24344204, 28514442, 33961781]; NDUFA6 (IntAct) [PMID 17557076]; NDUFA8 (IntAct/BioGRID) [PMID 26186194, 28514442, 33961781]; NDUFA9 (IntAct) [PMID 17557076]; NDUFAF3 (IntAct/BioGRID) [PMID 24344204, 33961781]; NDUFAF4 (BioGRID) [PMID 27499296, 33961781]; NDUFB11 (IntAct/BioGRID) [PMID 24344204, 28514442, 33961781]; NDUFB5 (IntAct/BioGRID) [PMID 28514442, 33961781]; NDUFB6 (IntAct) [PMID 17557076]; NDUFC2 (BioGRID) [PMID 33961781]; NDUFS1 (IntAct/BioGRID) [PMID 24344204]; NDUFS3 (IntAct/BioGRID) [PMID 17557076, 24344204, 26186194, 27499296, 28514442, 33961781]; NDUFS5 (IntAct/BioGRID) [PMID 17557076, 24344204, 33961781]; NDUFS7 (IntAct/BioGRID) [PMID 17557076, 28514442, 33961781]; OCLN (IntAct/BioGRID) [PMID 28514442, 33961781]; PARL (IntAct/BioGRID) [PMID 31617661]; PDHA1 (BioGRID) [PMID 34079125]; PDK1 (IntAct/BioGRID) [PMID 29568061]; PILRB (BioGRID) [PMID 33961781].
NDUFAF1 interacts with PMPCA (BioGRID) [PMID 32877691]; PMPCB (BioGRID) [PMID 32877691]; PNLIPRP1 (IntAct/BioGRID) [PMID 32296183]; PNN (IntAct/BioGRID) [PMID 24344204]; PPP1R21 (IntAct/BioGRID) [PMID 26496610]; PPP2CB (BioGRID) [PMID 26186194]; PPP2R1A (IntAct/BioGRID) [PMID 28330616, 33961781]; PPP2R2A (IntAct/BioGRID) [PMID 28330616]; PPP2R2B (BioGRID) [PMID 33961781]; PPP2R2D (IntAct/BioGRID) [PMID 28330616, 28514442, 33961781]; RETREG3 (IntAct/BioGRID) [PMID 26186194, 28514442, 33961781]; RMND1 (BioGRID) [PMID 32877691]; S1PR1 (BioGRID) [PMID 33961781]; S1PR4 (BioGRID) [PMID 33961781]; SCAMP2 (BioGRID) [PMID 33961781]; SIDT2 (BioGRID) [PMID 33961781]; SLC25A12 (BioGRID) [PMID 32877691]; SLC25A51 (BioGRID) [PMID 32877691]; SLC30A2 (IntAct/BioGRID) [PMID 32296183]; SSBP1 (BioGRID) [PMID 32877691]; STARD3NL (BioGRID) [PMID 33961781]; STK26 (IntAct/BioGRID) [PMID 24344204]; STX8 (IntAct/BioGRID) [PMID 32296183]; SURF1 (BioGRID) [PMID 32877691]; SYNGR1 (BioGRID) [PMID 33961781].
NDUFAF1 interacts with TACO1 (BioGRID) [PMID 32877691]; TAS2R19 (BioGRID) [PMID 33961781]; TBRG4 (BioGRID) [PMID 32877691]; TIMMDC1 (IntAct/BioGRID) [PMID 24344204, 26186194, 28514442, 33961781]; TMEM126B (IntAct/BioGRID) [PMID 24344204, 26186194, 28514442, 33961781]; TMEM169 (BioGRID) [PMID 33961781]; TMEM208 (BioGRID) [PMID 33961781]; TMEM70 (BioGRID) [PMID 32877691]; TMEM79 (BioGRID) [PMID 33961781]; TMEM86B (IntAct/BioGRID) [PMID 32296183]; TMEM9 (BioGRID) [PMID 33961781]; TMEM97 (IntAct/BioGRID) [PMID 32296183]; TRAP1 (BioGRID) [PMID 34079125]; TRUB2 (BioGRID) [PMID 32877691]; TSFM (BioGRID) [PMID 32877691]; TSPAN15 (BioGRID) [PMID 33961781]; TTYH1 (BioGRID) [PMID 33961781]; TUFM (BioGRID) [PMID 32877691]; UQCRFS1 (BioGRID) [PMID 33961781]; VIPR1 (BioGRID) [PMID 33961781]; VWA8 (BioGRID) [PMID 32877691]; YIPF6 (IntAct/BioGRID) [PMID 32296183].
NDUFAF1 is in a complex with ACAD9 (IntAct) [PMID 14681455, 32320651]; COA1 (IntAct) [PMID 14681455, 32320651]; ECSIT (IntAct/CORUM) [PMID 14681455, 17344420, 32320651]; GAPDH (CORUM) [PMID 17344420]; MT-CO2 (CORUM) [PMID 17344420]; MT-ND1 (CORUM) [PMID 16218961, 17344420, 17557076]; MT-ND2 (CORUM) [PMID 17557076]; MT-ND3 (CORUM) [PMID 17557076]; NDUFA1 (CORUM) [PMID 17344420]; NDUFA6 (CORUM) [PMID 17557076]; NDUFA9 (CORUM) [PMID 17557076]; NDUFB6 (CORUM) [PMID 17557076]; NDUFS3 (CORUM) [PMID 17344420, 17557076]; NDUFS7 (CORUM) [PMID 17557076]; TMEM126B (IntAct) [PMID 14681455, 32320651]; TMEM186 (IntAct) [PMID 14681455, 32320651]; TRAF6 (CORUM) [PMID 17344420].